Pathway: Endogenous_cannabinoid_signaling
Species: Rattus norvegicus
Database: PANTHER Pathway, Enrichment Map gene sets
Identifier: P05730
Note: members projected from human orthologs

Genes (22):
- Gngt2 (G protein subunit gamma transducin 2)
- Gnb2 (G protein subunit beta 2)
- Grm1 (glutamate metabotropic receptor 1)
- Gnai1 (G protein subunit alpha i1)
- Plcb2 (phospholipase C, beta 2)
- Gng3 (G protein subunit gamma 3)
- Plcb1 (phospholipase C beta 1)
- Grm5 (glutamate metabotropic receptor 5)
- Cacna1g (calcium voltage-gated channel subunit alpha1 G)
- Cacna1a (calcium voltage-gated channel subunit alpha1 A)
- Gng11 (G protein subunit gamma 11)
- Gng8 (G protein subunit gamma 8)
- Plcb3 (phospholipase C beta 3)
- Gnao1 (G protein subunit alpha o1)
- Cacna1b (calcium voltage-gated channel subunit alpha1 B)
- Gng7 (G protein subunit gamma 7)
- Gnai3 (G protein subunit alpha i3)
- Gnb3 (G protein subunit beta 3)
- Gnb1 (G protein subunit beta 1)
- Gnb4 (G protein subunit beta 4)
- Cnr1 (cannabinoid receptor 1)
- Gng5 (G protein subunit gamma 5)
